# NOTO (notochord homeobox)

Organism: Homo sapiens
Source: ChEA3 tissue library, liver
Content: genes co-expressed with the factor in samples of this tissue

Co-expressed genes (300):
P2RX5-TAX1BP3, DRAXIN, MTND4P30, AC110926.4, UBBP1, RBM22P2, RP11-124D2.7, ACTBP1, PCDH11X, MGC2752, ZNF556, MYT1L, RPS6P20, KRT8P34, SLC36A3, ZNF492, ODCP, RP11-566K19.12, PDZD7, MRPS17P1, RP11-183G22.1, AC012454.4, RP11-229P13.2, GAPDHP64, CTB-159G17.3,
E2F3P2, ZBTB8A, RPS6P25, ZNF283, EIF4A1P4, OLA1P2, AC111200.2, NANOG, EIF4A1P10, RP11-288E14.2, NACA4P, UBBP2, SENP3-EIF4A1, MORN3, CTD-2192J16.20, C1orf167, ATP5F1EP2, IGHVII-30-43, LCTL, RP11-648O15.1, CMB9-22P13.1, ARHGEF39, AC016739.2, BCL2L15, AL353898.1,
CTD-2521M24.4, LA16C-3G11.7, VASH2, UBBP4, HMGB1P39, RP11-339B9.1, ZBTB8B, RP11-92K2.2, ACTBP2, RP11-771F20.1, RP11-734J24.1, PSME2P2, MAP1LC3C, AC011933.2, GAPDHP68, CHCHD2P6, ZNF554, RP11-665C16.9, RPL24P2, HAP1, ZIM3, EIF3EP2, CH17-12M21.1, H3C9P, ACTG1P14,
AC009967.3, RP11-270M14.1, IGHVII-20-3, GAPDHP1, ACTG1P21, GAPDHP38, ZNF99, LRRD1, AC019109.1, GAPDHP72, ACTBP11, IHO1, MANSC1, TLL2, RP11-804M7.1, TUBBP2, RP11-618N24.1, AC073264.10, RPL36A-HNRNPH2, AC018738.2, RP11-234B24.6, ZNF713, ACTG1P1, ASB18, AC069542.1,
UBA52P6, RP11-486A14.1, GAPDHP61, CIMIP2A, ZBTB3, CDHR4, MORF4L1P1, RP11-365F18.3, TSLIG3C, POMZP3, ZNF101, C3orf49, PRMT8, RP5-859M6.1, ACTG1P19, PIGX, DIRAS2, SHC1P2, CTC-512J14.7, RP11-681N23.1, RP1-199J3.5, RP11-514O12.4, AL354828.2, RBFOX3, RP11-570L14.1,
GAPDHP44, EEF1A1P38, PDE4C, AP006285.1, AP006285.2, KB-1980E6.2, RP11-371A22.1, NPM1P6, LDHAP4, ZNF90P3, SNX19P2, EEF1B2P4, GAPDHP21, GAPDHP65, ACTG1P11, ACTG1P2, KRT18P1, GRM7, BIN3, ADAM1B, AIPL1, CHST12, RNF222, AL354828.1, ACTBP9,
SAG, AC073065.3, NME7, EEF1A1P8, HSP90AB7P, ACTG1P9, AC074019.2, RP11-408P14.1, RP11-307A17.2, SLC52A1, RPL13AP20, MTFMT, PAX5, ARPC2, AP1S3, GAPDHP60, DISP2, ACTG1P12, EEF1GP1, MED18, PHKG1, KRT8P45, KRT18P21, TERB1, SFR1,
MSMB, RP11-208P4.1, TCF23, AL645728.1, RPL39L, MYL10, CYSTM1, RPL21P131, ACTG1P20, TMEM105, ELOCP33, WFDC8, SLC26A4, TMEM266, ZNF669, CCDC157, LRRC57, AGR2, LDHAP7, CTD-2073O6.1, PABIR3, RPL5P8, RIMS2, RP3-522P13.1, DNAAF10,
CFAP74, MAST1, UQCRHL, RP1-128O3.6, ZNF506, CTRC, RP11-217O12.1, RPS6KA5, GAPDHP2, TUBB2BP1, RP11-274E7.2, NACA3P, ST6GALNAC1, CCDC74BP1, C14orf39, DUSP28, CD58, ZNF70, CCNDBP1, POLR3K, TBCCD1, PRELID1P1, CFL1P4, UQCRFS1P1, ERN2,
RP11-706O15.8, GOT2P2, MED15P9, AC027612.3, POTEKP, DMC1, ZNF90, RP11-367G18.2, ZNF347, CTD-3214H19.4, FDXACB1, ACTBP14, BIK, TECRP1, CFAP97D1, PNLIPRP1, TSPAN8, GPR12, RP11-692N5.2, ZNF382, TSPO, EEF1A1P24, ZNF426, C9orf85, KRT8P25,
AC068522.4, ACTG1P24, PSMD10, CHST6, ZG16B, POU5F1B, MIXL1, TMPRSS12, BANF1P3, RP11-356M20.1, PMCHL1, VDAC1P7, ZDHHC24, PPIAP2, RP11-420H19.3, KRT8P17, AC243756.1, RP11-111M22.2, MYL6P5, HINFP, GAPDHP69, KCNG4, GAPDHP63, TRIM7, TMEM145,
KRT8P48, MS4A10, EXOC6, TVP23C, CTB-102L5.4, RP13-198D9.4, ALDOAP2, XRCC6P2, CTC-260F20.3, EIF5AL1, RP11-959F10.5, PABPC1P3, ERLN, AL360294.1, GMEB1, TFF1, RAC1P2, RP11-345J13.1, JPT1, TESC, RPL21P18, PSPN, CTC-479C5.12, KRT8P7, SLC25A48
